Gene list: FANCM
Species: Homo sapiens
Database: Harmonizome dataset Pathway Commons Protein-Protein Interactions
Description: Fanconi anemia, complementation group M. The Fanconi anemia complementation group (FANC) currently includes FANCA, FANCB, FANCC, FANCD1 (also called BRCA2), FANCD2, FANCE, FANCF, FANCG, FANCI, FANCJ (also called BRIP1), FANCL, FANCM and FANCN (also called PALB2). The previously defined group FANCH is the same as FANCA. Fanconi anemia is a genetically heterogeneous recessive disorder characterized by cytogenetic instability, hypersensitivity to DNA crosslinking agents, increased chromosomal breakage, and defective DNA repair. The members of the Fanconi anemia complementation group do not share sequence similarity; they are related by their assembly into a common nuclear protein complex. This gene encodes the protein for complementation group M. Alternative splicing results in multiple transcript variants. [provided by RefSeq, Apr 2015] (NCBI Entrez Gene Database, 57697)
Link: http://www.ncbi.nlm.nih.gov/gene/57697
Set type: interacting protein
Association: protein-protein associations from low-throughput or high-throughput protein-protein interaction data
Measurement: association by data aggregation

Genes (351):
ABCA1, ABCA9, ABCB1, ABRA, ACACA, ACACB, ACTC1, ADAMTS20, ADNP, AGK, AGPAT1, AHNAK, AHNAK2, AIFM2, AJAP1, ALPK3, ANLN, AP4B1, APP, ARFGAP1, ARG1, ARID4B, ARID5B, ATM, ATP5F1C,
ATP5PO, ATP6V1D, BAHCC1, BICRA, BLM, BPTF, BRD10, BRWD1, BUB1, C4A, CACNA1G, CALCOCO2, CALD1, CAVIN3, CBFB, CCM2L, CDC26, CDC42EP1, CDK5RAP2, CDV3, CENPS, CENPV, CEP170, CEP55, CFAP91,
CFL1, CHAF1B, CKAP4, CLEC11A, CLK2, CLSTN1, CNOT11, CNOT4, CNTN5, COPS3, COPS4, COPS5, CPSF2, CROCC, CSF1, CSMD2, CTBP1, CTR9, CUL4B, CYBA, CYP2U1, DACT1, DDB1, DDX24, DDX47,
DDX51, DENND3, DENND6B, DHX58, DIP2B, DIRAS2, DNAH8, DNAJB12, DPM1, DUSP15, DYNC1LI1, DYNLRB1, ECT2, EED, EHHADH, ELFN1, EME2, EP400, EPC1, ERBIN, ERP44, ETV3, ETV6, EXOSC1, EZH2,
FAAP100, FAAP20, FAAP24, FAF2, FAM117B, FANCA, FANCB, FANCC, FANCD2, FANCE, FANCF, FANCG, FANCI, FANCL, FASTKD1, FBXW11, FERMT3, FLNA, FN1, FOSL2, FOXC2, FRMD6, FRMPD4, FZD10, FZR1,
GABRR1, GEMIN5, GFPT1, GPR158, GRWD1, GSK3B, GTF3C4, H1-1, H2AC4, H2AZ1, H2BC14, H3-3A, HADHB, HCFC2, HES1, HIRA, HK1, HNRNPC, HOXA10, HOXB5, HSD17B4, HSPA8, HSPB1, IGF2BP2, IL16,
IL1B, IMMT, INSM1, ITGAL, JUN, KALRN, KANK2, KARS1, KCNG3, KIAA0319, KIF12, KIF20B, KLF10, KMT2A, LBX2, LCN12, LGALS1, LGALS7B, LIMS1, LOX, LRP1B, LUZP1, MAGEB10, MAGI1, MAP1A,
MAP3K1, MAP3K5, MAP3K7, MAP7D1, MAST4, MATN4, MAX, MCF2L2, MCM4, MCTP2, MED12L, MFHAS1, MIB1, MIDEAS, MRGBP, MRPL14, MRTFA, MTRF1, MUC3A, MUC5AC, MYC, MYO18A, MYO1D, NAIP, NAV3,
NCOR1, NCOR2, NFIL3, NOMO2, NPC1L1, NPR1, NPTX2, NRDC, NUP98, OBSCN, OPHN1, OTUD4, PADI2, PALD1, PCBP2, PDHA2, PDLIM4, PDS5B, PFDN2, PGD, PHF20, PHF6, PITX2, PKM, PLA2G4A,
PLEKHH1, PLOD2, PML, POLG, POLR3A, POP4, PPA2, PPIP5K2, PPP2R3B, PREX2, PRG4, PRKAR1B, PRR11, PRRC2A, PSMA3, PSMC1, PSMD2, PTBP1, QPCTL, RAB11FIP5, RAD50, RAG1, RALGAPA1, RBBP4, RBFA,
RBFOX2, RBM10, RBM39, RFX7, RIMS2, RMI1, RMI2, RPA1, RPA2, RPL26L1, RPP30, RPRD2, RPS16, RPS2, RPS21, RPS27A, RPS27L, RRM1, RRP1B, RUNX1, RUNX2, SACS, SAMD9L, SBNO2, SDF4,
SDHA, SEC11C, SERPINH1, SETX, SGO2, SH3RF1, SHANK2, SHE, SIPA1L3, SLC25A10, SMARCA5, SMC6, SMTN, SMYD4, SNRPD2, SNRPF, SNX19, SPATA31H1, SQOR, ST6GALNAC6, STRA13, SUCLG1, SUCLG2, SUMO1, SYNE1,
TAF2, TBL2, TDG, TENM2, TEX2, TMEM131L, TMPRSS11A, TNFRSF18, TNPO1, TNR, TNS2, TOP3A, TPH1, TPP1, TRABD2A, TRAK1, TRAP1, TRPM1, TRRAP, TUBA4A, TUBB3, TUBB6, TUFM, TXN, UBA1,
UBA52, UBB, UBC, UBE2T, UBTF, UQCRFS1, USP10, USP36, USP48, WDFY3, WIPF1, XKRX, XYLT1, YAF2, ZBTB18, ZBTB40, ZC3H18, ZC3H7B, ZFHX3, ZNF106, ZNF354B, ZNF541, ZNF586, ZNF703, ZNF740,
ZZEF1
